muscular dystrophy-dystroglycanopathy type B2
Rattus norvegicus, Alliance of Genome Resources disease annotations

A muscular dystrophy-dystroglycanopathy type B that has material basis in homozygous or compound heterozygous mutation in the POMT2 gene on chromosome 14q24.3.

Identifier: DOID:0112380
Synonyms: congenital muscular dystrophy-dystroglycanopathy with impaired intellectual development, type B2; congenital muscular dystrophy-dystroglycanopathy with mental retardation, type B2; congenital muscular dystrophy, POMT2-related; MDDGB2; MUSCULAR DYSTROPHY-DYSTROGLYCANOPATHY (CONGENITAL WITH IMPAIRED INTELLECTUAL DEVELOPMENT), TYPE B, 2; MUSCULAR DYSTROPHY-DYSTROGLYCANOPATHY (CONGENITAL WITH INTELLECTUAL DISABILITY), TYPE B2
Parent terms: is a autosomal recessive disease; is a muscular dystrophy-dystroglycanopathy type B; is a intellectual disability
Evidence codes: IEA electronic annotation

Associated genes (1):
- Pomt2 (protein-O-mannosyltransferase 2): implicated via orthology, IEA based on POMT2 (Hsa)
